PMC3637641-1465-9921-14-38-S3.xlsx-NASAL UP-Unnamed 6
Homo sapiens, Enrichr library Rummagene signatures

Study: PMC3637641
Set type: gene sets mined from supplementary tables of open-access papers
Resource: https://rummagene.com/

Labelled up (576):
ABCA7 ABRACL ACP5 ACTG1 ADAM15 ADGRF1 ADGRG1 AIF1 AKAP8L AKR1B1 AKR1C1 AKR1C2 AKR1C3 AKR1C4 ALDH1L1 ALDH2 ALDH3B1 ALDH7A1 ALDOA ALOX15B ALOX5AP ANPEP ANXA1 ANXA2 ANXA2P2
AP1G2 AP1S1 APCDD1 APOD APOE APOL1 APOL2 AQP3 AQP5 ARF5 ARFGAP1 ARHGDIA ARL3 ARMC3 ATOX1 ATP1B1 ATP1B3 ATP2A3 ATP5F1A ATP5F1D ATP5F1E ATP5F1EP2 ATP5IF1 ATP5MF ATP5PD
ATP6AP1 AZGP1 B2M B4GALT1 B4GALT4 BAIAP2 BAIAP3 BASP1 BCAP31 BCL2A1 BCL2L1 BCL3 BIRC3 BLCAP BPIFA1 BRD2 BSG BTG2 BUD23 C1QB CA12 CALM1 CALML3 CALML5 CAP1
CAPNS1 CARS1 CATSPER2 CBR3 CCND3 CD14 CD24 CD47 CD59 CD63 CD74 CD9 CDC26 CDH1 CDKN1A CDKN2A CDKN2B CEACAM1 CEACAM5 CEACAM6 CEACAM7 CFL1 CHPT1 CLCA2 CLCA4
CLDN1 CLDN23 CLDN3 CLDN7 CLIC1 CLN3 CLPTM1 CLTB CLU COPS7A COQ4 COTL1 COX6A1 COX6C COX7A1 COX7A2 COX7A2P2 COX7B CP CPA4 CREB1 CRIP2 CSF3R CST3 CSTA
CTSB CTSD CTSZ CXCR4 CYB561 CYB5R1 CYBA CYP1B1 DAD1 DAPK1 DAZAP2 DCTN2 DDIT4 DDIT4L DDR1 DDT DDTL DDX5 DEFB1 DEGS2 DGKZ DHRS7 DHX30 DNAH3 DNAH9
DNAJB2 DNER DNPH1 DPP7 DUOX1 DUSP1 DUSP14 DUSP19 DUSP4 DUSP5 ECM1 EGR1 ELMO3 ELOB EMP1 EMP2 EPHX1 EPS8L1 ERBB3 ERH F11R FABP5 FABP5P3 FABP6 FAM32A
FASN FBXO32 FBXW5 FCGBP FCGR3A FCGR3B FKBP5 FOS FOXC1 FOXJ1 FPR1 FTH1 FUCA2 FURIN G0S2 GABARAP GALNT4 GCNT3 GDF15 GGH GHITM GLTP GNAS GNPNAT1 GPNMB
GPR108 GPR155 GPRC5C GPX2 GPX3 GPX4 GSTP1 H1-0 H1-2 H2AC12 H2AC20 H2AJ H2AZ1 H2BC13 H3-3A H3-5 HCFC1R1 HINT2 HK1 HLA-DMB HLA-DQA1 HLA-DQA2 HLA-DQB1 HLA-DQB2 HLA-DRA
HMGN3 HOMER2 HSBP1 HSD11B2 HSPA8 HSPB1 HSPB8 HSPBP1 HSPE1 HYDIN ID1 ID3 IER2 IER3 IFI27 IFI27L1 IFI27L2 IFI30 IGFBP2 IGFBP4 IGFBP7 IL1B IL1R2 INTS15 IRAK1
ITGAX ITGB4 JCHAIN JUP KBTBD7 KDELR1 KIF13B KRT13 KRT14 KRT16 KRT17 KRT23 KRT24 KRT5 KRT6A KRT6B KRT6C KRT7 KRT8 KRTCAP2 KYNU LAMB3 LCN2 LCP1 LDHA
LGALS3 LGALS7 LGALS7B LITAF LMNA LRP10 LRRC23 LRRFIP1 LSM7 LSP1 LTBR LY6E LYNX1 LYNX1-SLURP2 LYPLA2 LYZ MAGOH MAL MANBAL MAP1LC3A MAP3K8 MAPK8IP1 MAPKAPK2 MBTPS1 MCOLN1
MDH2 MDK MGLL MIA MICOS10-NBL1 MIDN MISP MMP14 MMP7 MMP9 MNS1 MPDU1 MRPL33 MRPL51 MRPL53 MRPL57 MRPS31 MS4A8 MSH3 MSLN MSRB1 MT-ATP6 MT-CO1 MT-CO2 MT-ND1
MT-ND2 MT-ND4 MT-ND4L MT-ND5 MUC1 MUC13 MUC4 MVP MYADM MYL6 NBL1 NDRG2 NDUFA1 NDUFAF7 NDUFB1 NDUFB10 NDUFB2 NDUFB4 NDUFS3 NDUFS4 NDUFS5 NECTIN2 NELFB NET1 NFAT5
NFE2L1 NFKBIA NMU NT5C2 OAS1 OGDH OSM OTUB1 P4HB PCBP2 PCYOX1 PERP PHYH PIGQ PINK1 PIP PITPNM1 PKM PLAC8 PLAT PLAU PLAUR PLEK PLP2 PLTP
PLXNB2 POC1B-GALNT4 POLR2A POLR2L POMT2 POR PPA2 PPIL3 PPIL6 PPL PPOX PPP1CA PRDX5 PROM2 PRPF31 PRPF8 PSAP PSCA PSG1 PSG3 PSG4 PSG6 PSG7 PSG8 PSG9
PSMA2 PSMB8 PSME2 PTGES PTGS2 PTOV1 PTP4A2 PTPRF PYCR2 PYGB RAB13 RAB24 RAB25 RAB36 RAB5C RAB5IF RAC1 RACK1 RAD51B RALY RAMP1 RARRES1 RBM3 RBP1 RBX1
RGS2 RHBDD2 RHBDL2 RHOBTB3 RNASE1 RPL11 RPL12 RPL18 RPL30 RPL36A RPL36AL RPLP1 RPLP2 RPS16 RPS24 RRAD RRBP1 RTN4 S100A10 S100A13 S100A14 S100A16 S100A2 S100A4 S100A8
S100A9 SAA1 SAA2 SCD SCGB2A1 SCGB2A2 SCGB3A1 SDC1 SDC4 SDCBP SELENOO SELENOW SELP SEMA3E SERF2 SERPINA3 SERPINB1 SERPINB11 SERPINB2 SERPINB3 SERPINB4 SERPINB5 SERTAD1 SFN SGSH
SH3GLB2 SHC1 SIGIRR SLC16A3 SLC22A16 SLC23A1 SLC25A3 SLC25A4 SLC25A5 SLC26A2 SLC26A4 SLC35B1 SLC35B2 SLC49A4 SLC4A11 SLC5A8 SLCO1B1 SLCO1B3 SLCO1B7 SMG1 SNRPA1 SOD1 SOD2 SPAG6 SPDEF
SPINT2 SPON2 SPRR1A SPRR1B SPRR2A SPRR2B SPRR2D SPRR2E SPRR2F SPRR2G SPRR3 SREBF1 SREBF2 SSR2 SSRP1 ST14 STARD10 STAT3 STAT5A SUPT5H TAGLN2 TAP1 TBC1D8 TCIRG1 TEP1
TFCP2L1 TFRC TGFBI THOC3 TIMM8B TIMP3 TJP3 TKT TLE5 TMC5 TMEM17 TMPRSS4 TMSB10 TMSB4X TNFAIP2 TNFRSF12A TNFRSF18 TNFSF10 TOMM40 TOMM7 TPD52L2 TPI1 TPM4 TPT1 TPT1P8
TRAF4 TRIM29 TTF2 TXN TXNIP TYK2 TYROBP UCP2 UFD1 UPK1B UPP1 UQCC2 UQCRC1 UQCRH UQCRHL VAMP5 VCP VIM VPS35 WFDC2 XRCC2 YWHAE ZDHHC1 ZNF454 ZRANB1
ZSWIM8
